Organism: Rattus norvegicus
Source: Rat Genome Database disease ontology annotations
Evidence codes: ISO sequence orthology

Genes annotated directly (1):
- Gc (vitamin D binding protein): ISO PMID:21136918

Disease: Pneumonia, Ventilator-Associated
Serious INFLAMMATION of the LUNG in patients who required the use of PULMONARY VENTILATOR. It is usually caused by cross bacterial infections in hospitals (NOSOCOMIAL INFECTIONS).
Identifier: DOID:9004257
Parent terms: is a pneumonia; is a Ventilator-Induced Lung Injury; is a Cross Infection
